Organism: Macaca mulatta
Source: Gene Ontology annotations
Aspect: biological process
Evidence codes: IEA electronic annotation

Genes annotated directly (2):
- MICAL1 (microtubule associated monooxygenase, calponin and LIM domain containing 1): involved in, IEA
- STXBP1 (syntaxin binding protein 1): involved in, IEA

Further genes annotated to more specific terms (78):
- SPI1 (Spi-1 proto-oncogene)
- SYT13 (synaptotagmin 13)
- RAP1A (RAP1A, member of RAS oncogene family)
- RIMS2 (regulating synaptic membrane exocytosis 2)
- CACNB4 (calcium voltage-gated channel auxiliary subunit beta 4)
- LRRK2 (leucine rich repeat kinase 2)
- FBXL20 (F-box and leucine rich repeat protein 20)
- SNX4 (sorting nexin 4)
- ITGAM (integrin subunit alpha M)
- VAMP8 (vesicle associated membrane protein 8)
- VPS18 (VPS18 core subunit of CORVET and HOPS complexes)
- DOC2G (double C2 domain gamma)
- SNAPIN (SNAP associated protein)
- ITGB2 (integrin subunit beta 2)
- CD177 (CD177 molecule)
- FES (FES proto-oncogene, tyrosine kinase)
- CACNA1H (calcium voltage-gated channel subunit alpha1 H)
- GPR151 (G protein-coupled receptor 151)
- HYAL3 (hyaluronidase 3)
- DTNBP1 (dystrobrevin binding protein 1)
- RIMS1 (regulating synaptic membrane exocytosis 1)
- RIMS3 (regulating synaptic membrane exocytosis 3)
- PRKCB (protein kinase C beta)
- RPH3A (rabphilin 3A)
- PRKCG (protein kinase C gamma)
- WNT7A (Wnt family member 7A)
- RAB3D (RAB3D, member RAS oncogene family)
- SYN1 (synapsin I)
- RAB15 (RAB15, member RAS oncogene family)
- PREPL (prolyl endopeptidase like)
- SYK (spleen associated tyrosine kinase)
- SYT17 (synaptotagmin 17)
- SYT4 (synaptotagmin 4)
- DVL1 (dishevelled segment polarity protein 1)
- DOC2A (double C2 domain alpha)
- SYT2 (synaptotagmin 2)
- NCKAP1L (NCK associated protein 1 like)
- SYT5 (synaptotagmin 5)
- SYT9 (synaptotagmin 9)
- SYT1 (synaptotagmin 1)
- SV2C (synaptic vesicle glycoprotein 2C)
- DOC2B (double C2 domain beta)
- CD300A (CD300a molecule)
- SYT8 (synaptotagmin 8)
- RPH3AL (rabphilin 3A like (without C2 domains))
- FERRY3 (FERRY endosomal RAB5 effector complex subunit 3)
- RAC2 (Rac family small GTPase 2)
- UNC13D (unc-13 homolog D)
- SYT10 (synaptotagmin 10)
- SYT7 (synaptotagmin 7)
- SV2B (synaptic vesicle glycoprotein 2B)
- CACNA1G (calcium voltage-gated channel subunit alpha1 G)
- NLGN1 (neuroligin 1)
- AP1G1 (adaptor related protein complex 1 subunit gamma 1)
- CBARP (CACN subunit beta associated regulatory protein)
- STXBP3 (syntaxin binding protein 3)
- F2RL1 (F2R like trypsin receptor 1)
- CACNA1I (calcium voltage-gated channel subunit alpha1 I)
- SPHK2 (sphingosine kinase 2)
- FGR (FGR proto-oncogene, Src family tyrosine kinase)
- SYT6 (synaptotagmin 6)
- SYT11 (synaptotagmin 11)
- MAMU-F (major histocompatibility complex, class I, F)
- VAMP7 (vesicle associated membrane protein 7)
- CCR2 (C-C motif chemokine receptor 2)
- PLA2G3 (phospholipase A2 group III)
- RAB3A (RAB3A, member RAS oncogene family)
- ADGRE2 (adhesion G protein-coupled receptor E2)
- STXBP5L (syntaxin binding protein 5L)
- SYT12 (synaptotagmin 12)
- SYT15 (synaptotagmin-15)
- FBXO45 (F-box protein 45)
- SLC4A8 (solute carrier family 4 member 8)
- SYT3 (synaptotagmin 3)
- CSPG5 (chondroitin sulfate proteoglycan 5)
- RAP1B (RAP1B, member of RAS oncogene family)
- CD84 (CD84 molecule)
- KLRC2 (killer cell lectin like receptor C2)

GO term: regulation of regulated secretory pathway
Any process that modulates the frequency, rate or extent of regulated secretory pathway.
Identifier: GO:1903305
Parent terms: is a regulation of exocytosis
Regulates: regulates regulated exocytosis
Child terms with annotated genes: regulation of calcium ion-dependent exocytosis (28); regulation of leukocyte degranulation (24); negative regulation of regulated secretory pathway (10); positive regulation of regulated secretory pathway (28); regulation of synaptic vesicle exocytosis (31)
